Escitalopram oxalate
Homo sapiens, DSigDB

Evidence: text mining of abstracts

Genes named with it (28):
- CYP2C8 (cytochrome P450 family 2 subfamily C member 8): PMID 20468063, 20468063, 19840783, 19840783, 23981149, 23981149
- BDNF-AS (BDNF antisense RNA): PMID 19835669, 21385602, 23793276, 24435333, 20346518, 20346518
- TSPAN1 (tetraspanin 1): PMID 22233336, 20672825, 24191152, 21730142, 21901841, 21693154
- HTT (huntingtin): PMID 24121201, 23845563, 20055463, 21901317, 20730799, 19996298
- MAPK3 (mitogen-activated protein kinase 3): PMID 20003989, 21271660, 20599917, 23026812, 24105645, 23906970
- HTR4 (5-hydroxytryptamine receptor 4): PMID 20003619, 21925545, 21925545, 21103865, 21733663, 23303045
- CDT1 (chromatin licensing and DNA replication factor 1): PMID 23428338, 23428338, 22112383, 22112383, 23670590, 23670590
- DLX3 (distal-less homeobox 3): PMID 21726574, 21181117, 23510446, 22797248, 20600620, 20600620
- IL11 (interleukin 11): PMID 24002086, 24002086, 20360315, 20360315, 23142150, 23142150
- CD52 (CD52 molecule): PMID 23416039, 22171087, 22266927, 22612991, 24284262
- INS (insulin): PMID 22549115, 24582678, 20103738, 20142635, 20852754, 21225019
- P2RY2 (purinergic receptor P2Y2): PMID 23983938, 20060867, 22824190, 20381503, 19840819, 20625884
- HTR2A (5-hydroxytryptamine receptor 2A): PMID 22008191, 23411676, 23303045, 21349239, 23753931, 20562216
- DDR2 (discoidin domain receptor tyrosine kinase 2): PMID 20209455, 24045971, 22729519, 21811192, 24121201, 23428338
- MAOB (monoamine oxidase B): PMID 20680187, 20195832, 21565710, 20977458, 21901841, 20712020
- CCNL2 (cyclin L2): PMID 21929846, 22933451, 24743713, 23377640, 20156404, 22114886
- HTR2C (5-hydroxytryptamine receptor 2C): PMID 24414086, 24395141, 24766542, 21614492, 24343836, 23327507
- BBS9 (Bardet-Biedl syndrome 9): PMID 22460466, 22677485, 21083123, 25023211, 23135233, 22285965
- CYGB (cytoglobin): PMID 23179471, 20848647, 24858822, 20531370, 21192344, 24257813
- NR3C1 (nuclear receptor subfamily 3 group C member 1): PMID 21958534, 20060867, 23267723, 20185764, 22990943
- TPH1 (tryptophan hydroxylase 1): PMID 22797248, 22797248, 24903772, 23221997, 23260229, 23260229
- NONO (non-POU domain containing octamer binding): PMID 20368512, 21871662, 21871662, 19924111, 22990943, 22990943
- CYREN (cell cycle regulator of NHEJ): PMID 25012429, 22739125, 23501048, 22854930, 24176515
- PRL (prolactin): PMID 23384117, 20430243, 19251828, 21878805, 20414043, 21843009
- SLC6A3 (solute carrier family 6 member 3): PMID 21078806, 20672825, 21094664, 21693154, 22652058, 22529824
- TNF (tumor necrosis factor): PMID 20955776, 24257035, 20131240, 24321066, 23876875, 23142150
- IL6 (interleukin 6): PMID 20955776, 20955776, 24257035, 20131240, 21824496, 20360315
- POMC (proopiomelanocortin): PMID 20455246, 21738622, 22459724, 24513501, 24513501, 23267723
